Organism: Homo sapiens
Source: miEAA, miRWalk GO mature

microRNAs (36):
hsa-miR-32-5p hsa-miR-16-5p hsa-miR-17-5p hsa-miR-22-3p hsa-miR-103a-3p hsa-miR-1-3p hsa-miR-126-3p hsa-miR-562 hsa-miR-335-5p hsa-miR-92b-3p hsa-miR-124-3p hsa-miR-421 hsa-miR-155-5p hsa-miR-92a-3p hsa-miR-106b-5p hsa-miR-222-3p hsa-miR-455-3p hsa-let-7e-5p hsa-miR-149-5p hsa-miR-96-5p hsa-miR-98-5p hsa-miR-21-5p hsa-miR-186-5p hsa-miR-33a-5p hsa-let-7b-5p
hsa-miR-132-5p hsa-miR-615-3p hsa-miR-10b-5p hsa-miR-26b-5p hsa-miR-30a-5p hsa-miR-324-5p hsa-miR-183-5p hsa-miR-210-3p hsa-miR-18a-3p hsa-miR-141-3p hsa-miR-204-5p

microRNA set: GO0048167 regulation of synaptic plasticity
